# response to intra-S DNA damage checkpoint signaling

Organism: Homo sapiens
Source: Gene Ontology annotations
Aspect: biological process
Evidence codes: IEA electronic annotation; IMP mutant phenotype

A process that occurs in response to signals generated as a result of intra-S DNA damage checkpoint signaling.

Genes annotated directly (4):
- SLX4 (SLX4 structure-specific endonuclease subunit): acts upstream of or within, IMP PMID:23361013
- FBH1 (F-box DNA helicase 1): acts upstream of or within, IMP PMID:23361013 | involved in, IEA
- MUS81 (MUS81 structure-specific endonuclease subunit): acts upstream of or within, IMP PMID:23361013
- EME1 (essential meiotic structure-specific endonuclease 1): acts upstream of or within, IMP PMID:23361013

Identifier: GO:0072429
Synonyms: intra-S DNA damage checkpoint effector process; response to signal involved in intra-S DNA damage checkpoint
Parent terms: is a response to DNA damage checkpoint signaling
